Kinase: PRKCB (protein kinase C beta)
Organism: Homo sapiens
Source: KEA3, HIPPIE library
Content: binding partners from HIPPIE

Interacting proteins (114):
- RNF31 (ring finger protein 31)
- PTPN11 (protein tyrosine phosphatase non-receptor type 11)
- VTN (vitronectin)
- RRAD (RRAD, Ras related glycolysis inhibitor and calcium channel regulator)
- TINF2 (TERF1 interacting nuclear factor 2)
- H1-5 (H1.5 linker histone, cluster member)
- CYTH2 (cytohesin 2)
- TRIM41 (tripartite motif containing 41)
- RBCK1 (RANBP2-type and C3HC4-type zinc finger containing 1)
- ARRB2 (arrestin beta 2)
- PRKCA (protein kinase C alpha)
- PPP2CB (protein phosphatase 2 catalytic subunit beta)
- H1-1 (H1.1 linker histone, cluster member)
- GCNT1 (glucosaminyl (N-acetyl) transferase 1)
- RIGI (RNA sensor RIG-I)
- DPF2 (double PHD fingers 2)
- GJA1 (gap junction protein alpha 1)
- ZMYND8 (zinc finger MYND-type containing 8)
- BTK (Bruton tyrosine kinase)
- RB1 (RB transcriptional corepressor 1)
- IFNAR2 (interferon alpha and beta receptor subunit 2)
- CASR (calcium sensing receptor)
- RIPK4 (receptor interacting serine/threonine kinase 4)
- RASGRP3 (RAS guanyl releasing protein 3)
- NUMB (NUMB endocytic adaptor protein)
- RNF123 (ring finger protein 123)
- CSF2RB (colony stimulating factor 2 receptor subunit beta)
- PHLPP2 (PH domain and leucine rich repeat protein phosphatase 2)
- CDK1 (cyclin dependent kinase 1)
- PKN1 (protein kinase N1)
- IKBKG (inhibitor of nuclear factor kappa B kinase regulatory subunit gamma)
- IBTK (inhibitor of Bruton tyrosine kinase)
- NRGN (neurogranin)
- HSP90AA1 (heat shock protein 90 alpha family class A member 1)
- PIK3CG (phosphatidylinositol-4,5-bisphosphate 3-kinase catalytic subunit gamma)
- CHUK (component of inhibitor of nuclear factor kappa B kinase complex)
- DRD2 (dopamine receptor D2)
- LYN (LYN proto-oncogene, Src family tyrosine kinase)
- LMNB1 (lamin B1)
- CHAT (choline O-acetyltransferase)
- MARCKS (myristoylated alanine rich protein kinase C substrate)
- PRKCB (protein kinase C beta)
- PPM1A (protein phosphatase, Mg2+/Mn2+ dependent 1A)
- NCF1 (neutrophil cytosolic factor 1)
- GRIN1 (glutamate ionotropic receptor NMDA type subunit 1)
- PHLPP1 (PH domain and leucine rich repeat protein phosphatase 1)
- HABP4 (hyaluronan binding protein 4)
- SHCBP1 (SHC binding and spindle associated 1)
- PDLIM7 (PDZ and LIM domain 7)
- GSK3A (glycogen synthase kinase 3 alpha)
- CISH (cytokine inducible SH2 containing protein)
- TIAM1 (TIAM Rac1 associated GEF 1)
- PAG1 (phosphoprotein membrane anchor with glycosphingolipid microdomains 1)
- OCLN (occludin)
- TNFRSF1A (TNF receptor superfamily member 1A)
- ITGB7 (integrin subunit beta 7)
- PTPA (protein phosphatase 2 phosphatase activator)
- NCAM1 (neural cell adhesion molecule 1)
- AR (androgen receptor)
- H1-0 (H1.0 linker histone)
- DAB2 (DAB adaptor protein 2)
- GRIN2D (glutamate ionotropic receptor NMDA type subunit 2D)
- RGS2 (regulator of G protein signaling 2)
- TOP2A (DNA topoisomerase II alpha)
- IKBKB (inhibitor of nuclear factor kappa B kinase subunit beta)
- BMPR2 (bone morphogenetic protein receptor type 2)
- SYT6 (synaptotagmin 6)
- GAP43 (growth associated protein 43)
- MKI67 (marker of proliferation Ki-67)
- KCNA5 (potassium voltage-gated channel subfamily A member 5)
- LST1 (leukocyte specific transcript 1)
- ANXA7 (annexin A7)
- SDC2 (syndecan 2)
- GNA12 (G protein subunit alpha 12)
- GABRB2 (gamma-aminobutyric acid type A receptor subunit beta2)
- CARD11 (caspase recruitment domain family member 11)
- EIF4E (eukaryotic translation initiation factor 4E)
- PDLIM5 (PDZ and LIM domain 5)
- STXBP1 (syntaxin binding protein 1)
- GRK2 (G protein-coupled receptor kinase 2)
- EIF6 (eukaryotic translation initiation factor 6)
- PA2G4 (proliferation-associated 2G4)
- AFAP1 (actin filament associated protein 1)
- BLVRA (biliverdin reductase A)
- EPB41 (erythrocyte membrane protein band 4.1)
- HSP90AB1 (heat shock protein 90 alpha family class B member 1)
- YWHAG (tyrosine 3-monooxygenase/tryptophan 5-monooxygenase activation protein gamma)
- GRIN2B (glutamate ionotropic receptor NMDA type subunit 2B)
- ITGB2 (integrin subunit beta 2)
- PEBP1 (phosphatidylethanolamine binding protein 1)
- MAPK6 (mitogen-activated protein kinase 6)
- MBP (myelin basic protein)
- PDPK1 (3-phosphoinositide dependent protein kinase 1)
- HSPA4 (heat shock protein family A (Hsp70) member 4)
- GSK3B (glycogen synthase kinase 3 beta)
- EGFR (epidermal growth factor receptor)
- DRD3 (dopamine receptor D3)
- EP300 (EP300 lysine acetyltransferase)
- GABRG2 (gamma-aminobutyric acid type A receptor subunit gamma2)
- ITGB3 (integrin subunit beta 3)
- GNA13 (G protein subunit alpha 13)
- FBXO7 (F-box protein 7)
- AKT1 (AKT serine/threonine kinase 1)
- TERF1 (telomeric repeat binding factor 1)
- ANXA2 (annexin A2)
- DVL2 (dishevelled segment polarity protein 2)
- PRKCD (protein kinase C delta)
- GRM5 (glutamate metabotropic receptor 5)
- FN1 (fibronectin 1)
- CD5 (CD5 molecule)
- PPP1CA (protein phosphatase 1 catalytic subunit alpha)
- LSP1 (lymphocyte specific protein 1)
- KDM1A (lysine demethylase 1A)
- KIT (KIT proto-oncogene, receptor tyrosine kinase)
